Organism: Homo sapiens
Source: miEAA, miRPathDB GO Molecular function mature

microRNAs (12):
- hsa-miR-125b-5p
- hsa-miR-138-5p
- hsa-miR-126-3p
- hsa-miR-1181
- hsa-miR-125a-5p
- hsa-miR-429
- hsa-miR-145-5p
- hsa-miR-451a
- hsa-miR-625-3p
- hsa-miR-143-3p
- hsa-miR-34a-5p
- hsa-miR-200c-3p

microRNA set: peptidase activity
